# Ductal Carcinoma In Situ with Microinvasion

Organism: Homo sapiens
Source: DisGeNET, all sources
Class: Neoplastic Process

Score below 0.1, mostly text-mined (23):
AKT3 CDKN1A COX8A CTLA4 ERBB2 HLA-C IL6 CXCL8 IL10 KIT MICB NR3C2 MMP11 PIK3CA TP53 LONP1 KLRK1 PRPF31 SLC12A9 PAQR7 MIR135B MICA KLRC4-KLRK1

UMLS: C2732473
